Organism: Homo sapiens
Source: DisGeNET, curated associations
Class: Disease or Syndrome

Associated genes (4):
- HLA-DQA1 (major histocompatibility complex, class II, DQ alpha 1): score 0.52; CTD, ORPHANET; 1 papers
- HLA-DQB1 (major histocompatibility complex, class II, DQ beta 1): score 0.52; CTD, ORPHANET; 1 papers
- NOS1 (nitric oxide synthase 1): score 0.52; ORPHANET; 1 papers
- CRLF1 (cytokine receptor like factor 1): score 0.31; ORPHANET; 1 papers

Disease: Esophageal Achalasia
UMLS: C0014848
